# RP11-385J1.2

Organism: Homo sapiens
Source: miEAA, NPInter mature

microRNAs (4):
hsa-miR-149-3p, hsa-miR-217-5p, hsa-miR-362-5p, hsa-miR-367-3p
